Organism: Caenorhabditis elegans
Source: Gene Ontology annotations
Aspect: biological process
Evidence codes: IBA biological aspect of ancestor; IMP mutant phenotype

Genes annotated directly (3):
- athp-2 (Bromodomain adjacent to zinc finger domain protein 1A): involved in, IBA
- pcn-1 (Proliferating cell nuclear antigen): involved in, IMP PMID:22091407
- atz-1 (Protein atz-1): involved in, IMP PMID:28696027

Complexes and other annotated entities (1):
- PCNA homotrimer: involved in, IMP PMID:22091407

Further genes annotated to more specific terms (4):
cdk-4, cyd-1, dbl-1, mtss-1

GO term: positive regulation of DNA replication
Any process that activates or increases the frequency, rate or extent of DNA replication.
Identifier: GO:0045740
Synonyms: up regulation of DNA replication; up-regulation of DNA replication; upregulation of DNA replication
Parent terms: is a regulation of DNA replication; is a positive regulation of DNA metabolic process
Regulates: positively regulates DNA replication
Child terms with annotated genes: positive regulation of DNA-templated DNA replication (4)
